# TG(20:1(11Z)/15:0/18:3(9Z,12Z,15Z))

Organism: Homo sapiens
Source: Harmonizome dataset HMDB Metabolites of Enzymes
Set type: metabolite
Association: protein-metabolite associations by manual literature curation
Measurement: association by literature curation

Genes (34):
APOA1 APOA4 APOA5 APOB APOC3 APOE CD36 CEL CES1 CETP CPT1A CPT1B CPT2 DGAT1 DGAT2 LIPA LIPC LIPE LIPF LIPG LPL MGLL MOGAT1 MOGAT2 MOGAT3
MTTP P4HB PLB1 PNLIP PNLIPRP1 PNLIPRP2 PNPLA3 PNPLA4 SLC27A1

Link: http://www.hmdb.ca/metabolites/HMDB50331
